anterior fontanelle
Mus musculus, Alliance of Genome Resources curated wild-type expression

Identifier: EMAPA:19199
Parent terms: is a fontanelle
Aspect: anatomical structure

Genes expressed here (1):
- Msx2 (msh homeobox 2): (TS25, RNA in situ) PMID:10467942
